Transcription factor: Ppargc1b (peroxisome proliferative activated receptor, gamma, coactivator 1 beta)
Species: Mus musculus
Database: TFLink, small-scale evidence

Targets (3):
- Esrra (estrogen related receptor, alpha): inferred by curator [TRRUST]; PMID 17141629, 29087512
- Foxa2 (forkhead box A2): inferred by curator [TRRUST]; PMID 29087512, 16459311
- Mfn2 (mitofusin 2): inferred by curator [TRRUST]; PMID 18974884, 29087512
